RD0392
Homo sapiens, Probes & Drugs

Targets (5):
- DYRK1A (dual specificity tyrosine phosphorylation regulated kinase 1A): biochemical pActivity 7.22
- PIM1 (Pim-1 proto-oncogene, serine/threonine kinase): biochemical pActivity 6.38
- PIM3 (Pim-3 proto-oncogene, serine/threonine kinase): biochemical pActivity 6.77
- PIM2 (Pim-2 proto-oncogene, serine/threonine kinase): biochemical pActivity 6.51
- DYRK2 (dual specificity tyrosine phosphorylation regulated kinase 2): biochemical pActivity 7.34
